Organism: Mus musculus
Source: Enrichr library miRTarBase 2017
Set type: experimentally supported targets of a microRNA
Resource: http://mirtarbase.mbc.nctu.edu.tw/

Genes (14):
Ncam2, Zpbp, Btg2, Il5ra, ZNF567, Tagap, Cpeb1, Chm, Rhbdl3, Cd69, Stk10, Enpp6, Xylt2, Timcc

Gene list: mmu-miR-32-5p
